Organism: Sus scrofa
Source: Gene Ontology annotations
Aspect: biological process
Evidence codes: IEA electronic annotation

Genes annotated directly (3):
- NPHP3 (nephrocystin 3): involved in, IEA
- DNAAF1 (dynein axonemal assembly factor 1): involved in, IEA
- CCDC40 (coiled-coil domain 40 molecular ruler complex subunit): involved in, IEA

GO term: determination of pancreatic left/right asymmetry
Determination of the asymmetric location of the pancreas with respect to the left and right halves of the organism.
Identifier: GO:0035469
Parent terms: is a determination of left/right symmetry; part of pancreas development
